InterPro Predicted Protein Domain Annotations
Organism: Homo sapiens
Source: Harmonizome
Protein domains predicted for gene products based on sequence similarity to known domain signatures

## ATP-binding cassette subfamily A member 6
Genes: ABCA6

## 1-phosphatidylinositol 4,5-bisphosphate phosphodiesterase beta-2
Genes: PLCB2

## Protein Iojap/ribosomal silencing factor RsfS
Genes: MALSU1

## TYRO protein tyrosine kinase-binding protein
Genes: TYROBP

## Chloride channel ClC-4
Genes: CLCN4

## U6 snRNA-associated Sm-like protein LSm4/Small nuclear ribonucleoprotein Sm D1/D3
Genes: LSM4, SNRPD1, SNRPD3

## Plasma membrane calcium-transporting ATPase 2
Genes: ATP2B2

## Queuine tRNA-ribosyltransferase
Genes: QTRT1

## Cdc37, Hsp90 binding
Genes: CDC37, CDC37L1

## NADH:ubiquinone oxidoreductase, 49kDa subunit, conserved site
Genes: NDUFS2

## Translocation associated membrane protein
Genes: TRAM1, TRAM1L1, TRAM2

## Serine/arginine-rich splicing factor 6
Genes: SRSF6

## LIM and senescent cell antigen-like-containing domain protein 1
Genes: LIMS1, LIMS2, LIMS4

## Calcium-dependent secretion activator
Genes: CADPS, CADPS2, UNC13A, UNC13B, UNC13C

## Transcription factor MafK
Genes: MAFK

## Ribosomal protein L30, conserved site
Genes: RPL7, RPL7L1

## ATPase, V0 complex, subunit d
Genes: ATP6V0D1, ATP6V0D2

## Glycosyl transferase, family 3
Genes: TYMP

## DNA replication licensing factor Mcm
Genes: MCM5

## Anaphase-promoting complex subunit 11
Genes: ANAPC11

## Ammonium transporter AmtB-like domain
Genes: RHAG, RHBG, RHCE, RHCG, RHD

## Leukocyte tyrosine kinase receptor
Genes: LTK

## Receptor tyrosine-protein phosphatase C-associated protein CD45-AP
Genes: PTPRCAP

## Actin-related protein 2/3 complex subunit 5-like protein
Genes: ARPC5L

## Mitogen-activated protein kinase kinase kinase 12/13
Genes: MAP3K12, MAP3K13

## ORM1-like protein 1
Genes: ORMDL1

## Predicted HAD-superfamily phosphatase, subfamily IA/Epoxide hydrolase, N-terminal
Genes: ACAD10, EPHX2

## Ribosome biogenesis protein Nop53/GLTSCR2
Genes: NOP53

## Tyrosine-protein kinase, Ret receptor
Genes: RET

## DNA topoisomerase, type IA, zn finger
Genes: TOP3A

